Organism: Danio rerio
Source: Alliance of Genome Resources disease annotations
Evidence codes: IEA electronic annotation

Associated genes (4):
- edn1 (endothelin 1): marker via orthology, IEA based on EDN1 (Hsa)
- il6 (interleukin 6 (interferon, beta 2)): marker via orthology, IEA based on IL6 (Hsa)
- vegfaa (vascular endothelial growth factor Aa): marker via orthology, IEA based on VEGFA (Hsa)
- vegfab (vascular endothelial growth factor Ab): marker via orthology, IEA based on VEGFA (Hsa)

Disease: neovascular glaucoma
A glaucoma characterized by narrowing of the anterior chamber angle secondary to neovascularization along the iris and iridocorneal angle such that the aqueous fluid outflow is blocked and intraocular pressure becomes inappropriately elevated leading to optic nerve damage and visual field loss. Neovascular glaucoma has symptom progressive peripheral vision loss, decreased vision, and pain, redness, and headache in acute cases. Neovascular glaucoma can be related to abnormal angiogenesis with ischemic retinal diseases, inflammation, diabetes mellitus, intraocular malignancy, and autoimmune diseases.
Identifier: DOID:1687
Synonyms: neovascular glaucomas; secondary angle-closure glaucoma with rubeosis
Parent terms: is a glaucoma
